Organism: Aspergillus nidulans FGSC A4
Source: Gene Ontology annotations
Aspect: molecular function
Evidence codes: IDA direct assay; IEA electronic annotation

Genes annotated directly (1):
- aguA: enables, IDA PMID:16844780; IEA

GO term: alpha-glucuronidase activity
Catalysis of the reaction: an alpha-D-glucuronoside + H2O = an alcohol + D-glucuronate.
Identifier: GO:0046559
Parent terms: is a glucuronidase activity
